# Byssinosis

Organism: Homo sapiens
Source: Enrichr library Rare Diseases AutoRIF ARCHS4 Predictions
Set type: genes associated with a disease
Resource: https://amp.pharm.mssm.edu/geneshot/

Genes (200):
A1CF, A2M, ABCB4, ABCC6, ABCG8, ACAA1, ACOX2, ACSL1, ACSM5, ADH6, AFM, AGT, AGXT, AHSG, ALB, AMBP, AMPD3, ANG, ANGPTL3, AOX1, APOA5, APOC1, APOC2, APOC3, APOC4-APOC2,
APOH, APOL6, ARG1, ASGR1, ASGR2, BCL3, BHMT2, C1QA, C1QB, C1QC, C1R, C1RL, C2, C3, C4A, C4B, C4BPA, C6, C8A, C8B, CCR5, CD163, CD302, CD4, CD68,
CFB, CFH, CFHR5, CFI, CP, CPB2, CREG1, CTSA, CTSH, CTSZ, CXCL16, CYP27A1, CYP2C8, CYP2C9, CYP4F3, DHX58, DPYS, ENTPD5, EPHX1, F11, F13B, F2, F5, F7, F9,
FABP1, FCER1G, FCGRT, FGA, FGB, FGG, FGL1, FMO5, FTCD, G6PC1, GBP2, GJB1, GK, GLYCTK, GPR84, GRN, H6PD, HAO1, HCK, HGD, HLA-DRB1, HLA-E, HNF4A, HNMT, HP,
HPN, HPR, HPX, HSD17B11, HSD17B6, ICAM1, IFNGR2, IL10RA, IL13RA1, INHBC, ITIH1, ITIH2, ITIH3, ITIH4, KCNQ1, KNG1, LGALS9, LILRB2, LILRB4, LITAF, LRG1, MAN2B1, MAT1A, MBL2, MGAT1,
MST1, MST1P2, MTND4P20, NFKB1, NINJ1, NPL, NR1H4, NR1I2, ORM1, ORM2, OSCAR, PAH, PIK3R5, PILRA, PLAUR, PLG, PRKCD, PROC, PRODH2, RNF19B, RP11-903H12.5, RP5-966M1.6, SAA4, SDS, SEC16B,
SECTM1, SELENOP, SERPINA1, SERPINA11, SERPINA4, SERPINA5, SERPINA7, SERPINC1, SERPIND1, SERPINF2, SERPING1, SIGLEC1, SIGLEC9, SLC15A3, SLC22A1, SLC22A7, SLC2A2, SLC38A3, SLC43A2, SLCO1B1, SLCO2B1, SNTB1, SQOR, STAT6, STOM,
STX11, STXBP2, TAP1, TBXAS1, TDO2, TF, TLR2, TMBIM1, TMEM127, TMEM176A, TMT1A, TNFAIP2, TNFRSF14, TNFRSF1B, TNIP1, TOM1, TPP1, TYMP, UGT2B10, UGT2B4, UGT2B7, VNN1, VTN, XXBAC-BPG116M5.17, ZC3H12A
